nuclear progesterone receptor binding
Sus scrofa, Gene Ontology annotations

Binding to a nuclear progesterone receptor.

Identifier: GO:0033142
Parent terms: is a nuclear receptor binding
Aspect: molecular function
Evidence codes: IEA electronic annotation

Genes annotated directly (1):
- PRMT2 (protein arginine methyltransferase 2): enables, IEA
